serotonergic neuron
Caenorhabditis elegans, Alliance of Genome Resources curated wild-type expression

neuron that uses serotonin as a vesicular neurotransmitter.

Identifier: WBbt:0006837
Parent terms: is a neuron
Child terms with annotated genes: NSM (77); CA4 (3); CA3 (3); CA2 (3); CA1 (3); RIH (42); VC5 (46); VC4 (46); CP6 (4); CP5 (4); CP4 (1); CP3 (1); CP2 (1); CP1 (1); ADF (120); AIM (62); HSN (155)
Further genes annotated only to more specific terms: 327

Genes expressed here (6):
- bas-1 (Aromatic-L-amino-acid decarboxylase): (Nematoda Life Stage, in situ reporter) PMID:24623772
- cat-4 (GTP cyclohydrolase 1): (Nematoda Life Stage, in situ reporter) PMID:25808955; (Nematoda Life Stage, in situ reporter) PMID:12135927
- qdpr-1 (Dihydropteridine reductase): (Nematoda Life Stage, in situ reporter) PMID:25808955
- cat-1 (Major facilitator superfamily (MFS) profile domain-containing protein): (Nematoda Life Stage, in situ reporter) PMID:12135927
- elc-2 (Elongin-C): (adult Ce, in situ reporter) PMID:22901814
- ptps-1 (Putative 6-pyruvoyl tetrahydrobiopterin synthase): (Nematoda Life Stage, in situ reporter) PMID:25808955
